Organism: Homo sapiens
Source: miEAA, miRTarBase mature

microRNAs (1):
hsa-miR-744-5p

microRNA set: MRPL11
